# regulation of the force of skeletal muscle contraction

Organism: Canis lupus familiaris
Source: Gene Ontology annotations
Aspect: biological process
Evidence codes: IBA biological aspect of ancestor; IEA electronic annotation

Any process that modulates the frequency, rate or extent of the force of skeletal muscle contraction. The force of skeletal muscle contraction is produced by acto-myosin interaction processes through the formation of cross bridges.

Genes annotated directly (2):
- ACTN3 (actinin alpha 3): involved in, IEA
- KBTBD13 (kelch repeat and BTB domain containing 13): involved in, IBA; IEA

Identifier: GO:0014728
Parent terms: is a regulation of skeletal muscle contraction by chemo-mechanical energy conversion
